MP:0001274 curly vibrissae
Mus musculus, Enrichr library MGI Mammalian Phenotype 2017

Set type: genes associated with a phenotype

Genes (21):
- Mgrn1 (mahogunin, ring finger 1)
- Krt25 (keratin 25)
- Acd (adrenocortical dysplasia)
- Sp6 (trans-acting transcription factor 6)
- Trpv3 (transient receptor potential cation channel, subfamily V, member 3)
- Prss8 (serine protease 8 (prostasin))
- Tgm3 (transglutaminase 3, E polypeptide)
- Adam17 (a disintegrin and metallopeptidase domain 17)
- Egfr (epidermal growth factor receptor)
- Krt27 (keratin 27)
- Msx2 (msh homeobox 2)
- Foxn1 (forkhead box N1)
- Atp7b (ATPase, copper transporting, beta polypeptide)
- Ets2 (Ets proto-oncogene 2, transcription factor)
- Krt71 (keratin 71)
- Cux1 (cut-like homeobox 1)
- Ophn1 (oligophrenin 1)
- C8ORF44-SGK3
- Gata3 (GATA binding protein 3)
- Atp7a (ATPase, copper transporting, alpha polypeptide)
- Hr (Hr, lysine demethylase and nuclear receptor corepressor)
